Organism: Homo sapiens
Source: DGIdb

Targets (5):
- MCOLN1 (mucolipin TRP cation channel 1): activator; GuideToPharmacology
- MCOLN2 (mucolipin TRP cation channel 2): activator; GuideToPharmacology
- MCOLN3 (mucolipin TRP cation channel 3): activator; GuideToPharmacology
- TPCN1 (two pore segment channel 1): activator; GuideToPharmacology
- TPCN2 (two pore segment channel 2): activator; GuideToPharmacology

Compound: PHOSPHATIDYL (3,5) INOSITOL BISPHOSPHATE
